Organism: Rattus norvegicus
Source: miEAA, miRWalk GO mature

microRNAs (1):
- rno-miR-1-3p

microRNA set: GO0033613 activating transcription factor binding
